Transcription factor: ZNF691 (zinc finger protein 691)
Species: Homo sapiens
Database: ChEA3 tissue library, pancreas
Content: genes co-expressed with the factor in samples of this tissue

Co-expressed genes (300):
UBL7 PARS2 RPL23AP58 PMF1-BGLAP EEF1AKMT1 MEIG1 RPL34P6 RPS3P6 PEX11B TTC9C TMEM186 RP11-113C12.2 PXMP2 NSMCE1 HMGN2P17 RPUSD2 SNAPIN MISFA C11orf65 EEF2KMT UROD PRH1 RP11-778D9.4 RP11-745A24.2 RP11-266L9.4
POLR2G ELP5 SLC25A11 RP11-69L16.5 RP3-476K8.4 PSMB5 RPL15P2 RPL9P3 MRPS21P2 ROM1 C1QTNF9B NUDT17 RPSAP19 METTL1 RP11-36C20.1 RP11-324J13.1 SNRNP25 KRT18P59 RP4-612B15.2 NAXE EIF4A1P9 MPHOSPH6 RP11-425L10.1 PEF1 C11orf98
RPL36AP21 RPL9P18 DCTPP1 TSFM PTMAP5 MRPL24 ATP5MC1P7 CTD-2184D3.1 RPS27P23 RPSAP21 RP11-364L4.1 RP11-25I15.1 RPL13AP20 TIMM22 RPS26P28 RPL5P12 NUDT5 RP11-122G18.7 RPS3AP47 CUEDC2 PSMD4 MRPL46 DUS2 TMEM216 RP3-445O10.1
RP5-827C21.1 PPCDC PSMB6 RP11-353H3.1 SIRT4 RPL23AP65 AP000797.1 RP11-25H11.1 RPL31P12 METTL18 SFXN4 DCPS RPS19P3 LDHC TGDS RPL21P116 RP11-20O24.4 AC006386.1 AC012005.1 COQ5 RPS3AP12 DPCD NHP2P1 RP11-435P24.2 RP11-405L18.4
NDUFS3 RP4-706A16.3 RP11-436J20.1 RABIF RP11-314A20.1 RPA2 RP11-92K2.2 ECHS1 WASHC2EP RP11-244J10.1 SNUPN COQ9 GPR19 THAP3 RPL13P2 RP11-170M17.2 TMEM254 RP11-571F15.3 RP11-215A21.2 AP002381.2 RP11-624L12.1 RPL15P18 RP11-26H16.1 ZNF511 RPL35P1
GLOD4 ZMYND12 RP11-382N13.1 HSPE1P8 RPL7AP8 AC008065.1 RPL18AP3 TMEM121 RP11-389O22.5 CZIB RPL27AP5 ALG6 TRAPPC2L EXOSC8 CDADC1 RP11-81A22.5 RP11-6K23.1 AC009245.3 ZNF485 PARK7 MRPL16 RP11-302B13.1 BORCS5 C1orf50 IFTAP
ALKBH2 RPLP2P1 RPL17P44 HARBI1 RPL5P5 RPS10P27 MRPL9 LSM10 RP11-1072C15.1 STARD6 RP11-673D15.8 APRT FDXACB1 RP1-140K8.2 RP11-85G20.1 CKLF RPL12P8 EIF2B3 C14orf119 RP11-48B14.1 CTD-3035D6.1 RP11-140L24.3 NME2P1 JMJD7 TMEM39B
AC068044.1 RP11-592N21.1 RP4-612B18.1 RP11-81A1.3 RP11-397E7.1 BMS1P15 ATOH7 FAUP1 PDCD5P1 MECR RPL17P43 ELOCP2 RP11-159H3.1 RP11-325E5.4 EMC9 SLC25A21 RP11-14C10.2 CTD-2086L14.1 COX4I1 RP11-302I18.1 RPL13AP3 RPL21P5 GPN3 FAM241B RPP30
HMBS RP11-16L9.1 RPS2P6 FAM24B RPS4XP16 RP11-179H18.5 RPL5P22 RPL21P112 INCA1 THYN1 ANKRD16 AC017079.4 ERI3 ALKBH3 RPL17P41 SFR1 RP11-983G14.3 TSACC PIH1D2 NDUFAF1 RWDD3 RP11-57C13.5 RPL36AP40 TIGD3 RPL34P26
RPSAP17 RP11-195C7.2 RP11-851M3.1 ZNF593 RPL17P26 RP11-701I24.1 ADCK1 VPS72 NACAP2 GLMN NUDT8 MRM3 UQCC4 RP11-458I7.1 RPS10P28 RPL7P47 RPL9P32 SGF29 RP11-553N16.1 RPS13P2 NTHL1 RPL6P25 RPL23AP15 RP11-114H7.1 RPL10P14
PPIAL4C MRPL21 TTC4 GINS2 RP11-448G4.2 RPL21P12 RPL17P50 DYNLL1 RPS15AP1 RP11-203F10.6 RPL6P30 EEF1B2P3 RPS2P24 ATP5F1EP2 RP11-597K23.1 MRPS31 RPL17P45 VDAC1P4 NOP10 RPSAP54 RPL23AP16 CLYBL RPL5P11 AC093698.1 EXOSC1
SIRT3 RP11-627K11.1 RPL5P27 DHRS4L1 RPL17P49 NDUFS2 RPL23AP25 RP13-824C8.2 KYAT3 AC073072.7 GSTO3P DAP3 NPFF RP11-415I12.1 C16orf46 RP11-466F5.3 RPS2P35 CTC-550B14.1 AC009414.1 NARS2 RP11-570G20.1 HMGB1P13 EBPL RPLP1P6 EEF1GP2
